Cm3, Heart
Homo sapiens, singleCellBase

Papers: Cell atlas of the foetal Human heart and implications for autoimmune-mediated congenital heart block
Tissue: Heart

Markers, PMID 31589297 (6):
MYH7 MYL7 RYR2PLN TNNI3 TNNT2 TTN
